Chloride channel protein 7 (ClC-7)
Therapeutic Target Database, literature-reported target

Gene: CLCN7
Synonyms: H(+)/Cl(-) exchange transporter 7; ClC-7; Chloride channel 7 alpha subunit
Class: Chloride channel
Function: Slowly voltage-gated channel mediating the exchange of chloride ions against protons. Functions as antiporter and contributes to the acidification of the lysosome lumen.

Drugs by highest clinical status
Investigative: NS5818 (blocker (channel blocker)); diphenylamine-2-carboxylic acid (blocker (channel blocker)); SITS (blocker (channel blocker)); GTPgammaS (activator); NPPB (blocker (channel blocker)); DIDS (blocker (channel blocker))
